Organism: Mus musculus
Source: TISSUES (Jensen lab), knowledge channel; confidence from 1 to 5
Aspect: BrendaTissueOBO

Genes annotated directly: confidence 4, UniProtKB-RC (19):
- Ccl21b (C-C motif chemokine ligand 21B (leucine))
- Mcl1 (myeloid cell leukemia sequence 1)
- Ccl21d (C-C motif chemokine ligand 21D)
- Gorab (golgin, RAB6-interacting)
- B3galt4 (UDP-Gal:betaGlcNAc beta 1,3-galactosyltransferase, polypeptide 4)
- Ms4a6b (membrane-spanning 4-domains, subfamily A, member 6B)
- Ctsz (cathepsin Z)
- Ccl21e (C-C motif chemokine ligand 21E)
- Bbs9 (Bardet-Biedl syndrome 9)
- Ube2v2 (ubiquitin-conjugating enzyme E2 variant 2)
- Ms4a10 (membrane-spanning 4-domains, subfamily A, member 10)
- Pbk (PDZ binding kinase)
- Stau1 (staufen double-stranded RNA binding protein 1)
- Otor (otoraplin)
- Ms4a6c (membrane-spanning 4-domains, subfamily A, member 6C)
- Trp53rkb (transformation related protein 53 regulating kinase B)
- Psca (prostate stem cell antigen)
- Tcea3 (transcription elongation factor A (SII), 3)
- Ccl21f (C-C motif chemokine ligand 21F)

Further genes annotated to more specific terms (124):
4833439L19Rik, AA986860, Acd, Acvrl1, Aida, Alpl, Ap4s1, Arf2, Arpc5, Bspry, Calm1, Calm2, Calm3, Ccl27-2, Ccl27a, Ccl27al, Ccl27b, Ccndbp1, Cd320, Cdc42se2, Chp1, Clk3, Cmtm3, Cops8, Crim1,
Ctsj, Cwf19l2, Cyb561a3, Dctn5, Dlk1, Elp2, Ergic2, Etfa, Ezh2, Fam111a, Fkbp8, Fmr1nb, Fyttd1, Gabarapl1, Gcm1, Gpr4, H13, Hadh, Hbb-bs, Hnrnpa1, Ints11, Itpr3, Ivns1abp, Jpt1, Krt8,
Lama4, Leng9, Limd2, Luc7l3, Mcoln1, Mrgprg, Mrpl24, Msl2, Msmo1, Myh9, Myo1c, Nebl, Nkd2, Nup50, Otub1, Paip2, Pcmtd2, Pde12, Pdia4, Pgc, Pih1d1, Plpp5, Ppp1ca, Ppp1r15b, Prdm1,
Prdm16, Prl2a1, Prl2b1, Prl7a2, Prl7c1, Prl8a6, Prl8a8, Prpf4, Psmd10, Pus10, Rgs16, Rnf181, Rnf185, Rpap2, Rpl39, Rrp7a, Rtcb, Sdcbp, Sf3b2, Sirpa, Slc25a3, Slc35f6, Slc6a2, Slf1, Smad7,
Sod2, Sparc, Spg21, Tead3, Tmem171, Tmem33, Tmsb10, Tmsb10b, Tpt1, Trf, Trim25, Tspan13, Tuba1a, Tuba1b, Uba2, Ubn1, Ufm1, Uimc1, Usb1, Usp39, Vdac1, Vmac, Vps26a, Zfp62

Term: fetus
An unborn or unhatched vertebrate especially after attaining the basic structural plan of its kind; specifically: a developing human from usually three months after conception to birth.
Identifier: BTO:0000449
Parent terms: is a embryonic structure
Child terms with annotated genes: fetal membrane (26); placenta (109)
